ASCL2 (achaete-scute family bHLH transcription factor 2)
Homo sapiens, ChEA3 tissue library, endocrine glands

Content: genes co-expressed with the factor in samples of this tissue

Co-expressed genes (300):
RETSAT, RP11-20I20.1, SAMM50, BLK, ARX, AC108448.2, RNASE13, RP11-404P21.8, OR52N4, CRTAC1, RP11-2C24.9, RDH14, LLNLR-271C9.1, PABIR1, TMEM270, PTGER4P2, CTD-2528L19.3, GGTLC1, RP11-432F4.2, AC004980.8, RP11-748L13.7, CCR12P, ADAM8, RP11-748L13.2, CH17-8C20.5,
IPPKP1, PSMD8P1, RP11-126O22.9, U66059.29, RP1-56K13.6, PRSS59P, POTEB, RP11-813P10.2, DRD5, RP4-654H19.2, PRR25, ALMS1P1, ISL1, RPL37P1, DMRTC1B, GABRB1, MATN4, MTND4P5, CBX1P3, RP11-83M16.1, RP11-550C4.4, KRTAP10-6, OR1K1, CTD-3107M8.1, RP11-169K17.2,
MIX23P1, RP4-603I14.3, OR5F1, TEDDM2P, FABP5P1, PRRT4, MTND1P27, SP3P, RP11-777B9.4, TSGA10IP, RPS20P5, RP11-368J22.2, BTF3L4P4, CIR1P1, SPCS2P1, CD79A, OR7E104P, CFL1P6, PPIAP27, RPS27AP2, RP11-417J1.3, SAGE4P, AC133141.1, RPL35AP32, RP11-49G2.4,
RP11-453D16.2, OR7E91P, RP11-81M19.3, DSG1, CFD, RP11-486O13.3, CBX1P1, GLP1R, EIF4BP8, SNRPGP10, CALHM5, LRRC31, HMGCS2, RPSAP66, DQX1, SRMS, RP11-380G5.3, RPL37AP1, RPL17P26, TWIST2, SH3GL2, SLC44A4, RP11-401N16.2, TSSK6, RP11-342M1.7,
TXNDC2, RP11-8P13.1, ADH5P4, RP11-167N24.3, RP11-365H23.1, NTSR1, ARF5, RP4-725G10.3, CNGA4, TMPRSS13, NIFKP3, HNRNPA1P65, RPS18P6, MOGAT2, RHBDF1P1, BOLA2P2, MTND4P4, AGGF1P8, OSTCP1, OR7E121P, SYCE2, GS1-21A4.2, CTD-2515H24.1, RP1-140K8.2, AC004129.9,
RPL12P15, BOLA3P3, RP11-163O19.8, AC008810.1, AL135745.1, TRIM51BP, SPDYE19P, CTB-31N19.4, RP11-172F4.2, RAD23BP1, DYNLT4, RPL36AP29, CYP2AB1P, HPDL, MUCL1, PFN4, PPIAP23, NXPH4, RP11-70F11.2, RPS3AP43, SOX8, RPGR, ASS1, CRIP1, RPL7AP3,
LRRC71, MYL12BP1, TRIM27, RP11-298C3.2, TRIM51EP, AC080125.1, WFDC5, S100A14, RPL17P25, RP11-629F19.1, RP11-752P2.2, SDCBP2, RTN4IP1, RASL11B, SSX5, NXNL1, PEMT, RP4-781L3.1, RP11-529A4.7, PGM2, AF121897.4, AC109829.2, NR2F6, SLC38A4, HENMT1,
SYT7, ZNF92, SAC3D1, CES2, RPL5P14, SYT3, SMIM12, RP11-390F4.2, SORD, RP11-21G15.1, RP11-510M2.7, CLDN10, GPR63, RP11-520H14.1, MTUS2, TTLL2, LNX1, RP1-172H20.4, RPL35P4, PI3, ENTPD5, EPHB6, HR, RP11-221H10.2, RP11-342F17.2,
VWA3B, RPL37AP8, IL17RB, NUBP1, RP11-305L7.5, WASHC2FP, FAM169BP, NUP210L, DPYSL4, KIF12, LAMTOR3P2, CNN2P8, FAM241B, RP11-364M6.1, JPH4, HLA-DMA, SLC16A13, OTOS, OTOG, NPM1P31, GNPDA2, RPS3AP14, RP11-379B18.1, VWDE, HNRNPA3P7,
PFN1P11, OR7A17, FNBP1L, CLDN8, TTC41P, RPL21P42, RP11-8J23.1, IL3RA, PLGRKT, GXYLT1P5, CIRSR, SSX2, PDE1B, TRIM29, MEX3A, RP11-318A15.7, ZNF581, CCDC82, RNF25, GJB6, CLDN23, RP11-398J16.1, UBE2J2, F5, NFE2L3P1,
HSD11B2, DNAJC19P1, EXO5, NXPE4, AMELY, ANKRD65, AC138517.6, RPL6P8, ANXA8, SNAPC5, ZNF426, SOSTDC1, LIPI, SOD3, CTD-2207O23.10, MLC1, AVPR1B, PMCHL1, OR7E102P, KCNK7, SMDT1, INAFM1, GDPD2, MAL, ID3,
CAPS, RIPK3, RP11-603J24.7, TLDC2, CCDC102A, DNAJC4, CDC7, HMGN2P47, DUX4L50, RP11-481H12.1, ADH5, RAB23, CARM1LP, RBBP8NL, MMP15, ROPN1B, FOXH1, WASHC2EP, DCP1B, FA2H, APH1A, SPDYE9, SETMAR, EID2B, MYO16
